Craniolenticulosutural dysplasia
Homo sapiens, Orphanet rare diseases and associated genes

A rare genetic multiple congenital anomalies/dysmorphic syndrome characterized by large and late-closing fontanels (the anterior fontanel may not completely ossify in adulthood) associated with facial dysmorphism and mild generalized skeletal dysplasia. Patients usually present with short stature, significant hypertelorism and eye abnormalities (early onset cataract and other lens abnormalities, esotropia, optic atrophy). Associated facial features include abnormal hair (sparce and brittle), hyperpigmentation with capillary hemangioma on the forehead, macrocephaly, frontal bossing, wide nasal bridge, long philtrum, large mouth, thin vermilion, high arched palate and abnormal dentition. Other associated morphological abnormalities include vertebral wedging with scoliosis, high and narrow iliac wings, pectus excavatum, joint hypermobility and flat feet.

Identifier: ORPHA:50814
Parent terms: is a Multiple congenital anomalies/dysmorphic syndrome without intellectual disability; is a Syndromic genetic cataract; is a Genetic multiple congenital anomalies/dysmorphic syndrome without intellectual disability; is a Syndromic cataract

Associated genes (1):
- SEC23A (SEC23 homolog A, COPII component): disease-causing germline mutation(s) (loss of function), PMID:16980979
